Organism: Homo sapiens
Source: Harmonizome dataset HMDB Metabolites of Enzymes
Set type: metabolite
Association: protein-metabolite associations by manual literature curation
Measurement: association by literature curation

Genes (34):
APOA1, APOA4, APOA5, APOB, APOC3, APOE, CD36, CEL, CES1, CETP, CPT1A, CPT1B, CPT2, DGAT1, DGAT2, LIPA, LIPC, LIPE, LIPF, LIPG, LPL, MGLL, MOGAT1, MOGAT2, MOGAT3,
MTTP, P4HB, PLB1, PNLIP, PNLIPRP1, PNLIPRP2, PNPLA3, PNPLA4, SLC27A1

Gene set: TG(20:1(11Z)/18:1(9Z)/20:3(5Z,8Z,11Z))
Link: http://www.hmdb.ca/metabolites/HMDB50491
